Compound: 6-AMINONICOTINAMIDE
Species: Homo sapiens
Database: DGIdb

Targets (5):
- ACHE (acetylcholinesterase (Yt blood group)): NCI
- GPI (glucose-6-phosphate isomerase): NCI
- IDH1 (isocitrate dehydrogenase (NADP(+)) 1): DTC
- MT1H (metallothionein 1H): NCI
- TRH (thyrotropin releasing hormone): NCI
